# GOMF_GLYCOSAMINOGLYCAN_BINDING

Organism: Homo sapiens
Source: MSigDB 2026.2.Hs, GO molecular function

glycosaminoglycan binding

Members (174):
APOA5, POSTN, COL5A1, CRISPLD2, SMOC1, BSPH1, NOD1, HRG, LIPI, LIPH, GZMK, REG4, MPO, ENG, RPL22, RNASE7, PGLYRP1, FGFBP3, IGHM, KNG1, ZNF146, PDCD5, PODXL2, THBS3, PCOLCE,
PTPRC, NOD2, AAMP, LPA, ELANE, MDK, FBN1, DCN, LTF, HDGF, CXCL8, HSD17B12, RTN4RL1, SLIT2, THBS2, ADAMTS5, SPOCK2, PGLYRP3, ECM2, ANG, JCHAIN, SMOC2, TNFRSF11B, VTN, NELL1,
PTPRS, CHRD, CXCL10, PGLYRP2, BMP4, RSPO2, LRPAP1, F2, THBS1, TNXB, TREM2, SHH, FGF12, EVA1C, EPYC, AGRN, COL25A1, CCN5, PCOLCE2, FN1, EGFLAM, FGF14, PAFAH1B1, MSTN, AZU1,
HBEGF, COMP, ADGRG1, APOB, APLP2, VIT, CTSG, PCSK6, COL13A1, RTN4R, APLP1, COL23A1, FGFR4, NRTN, ADAMTS15, THBS4, GREM2, FGFR1, HK1, CXCL13, FGFRL1, TGFBR3L, SFRP1, RPL29, IMPG1,
SELL, LPL, DEFB106B, ZNF207, NELL2, CCN3, CEL, AMBP, CCDC80, AOC1, HABP2, ADAMTSL5, CCN1, VCAN, GFRA2, PPIA, NLRP3, FGFBP1, PTCH1, NDNF, APOE, GPNMB, H1-1, ADAMTS1, LTBP4,
IMPG2, EXTL2, PLA2G2D, PRELP, COL5A3, PRNP, ALK, GNS, CFH, CCN6, PGLYRP4, PTN, TGFBR3, COLQ, TENM1, FBLN7, FGF1, VEGFA, APP, FSTL1, DMBT1, CCN4, PF4, RSPO3, TGFBR2,
ADGRE2, BMP7, SELP, LYSMD3, FGF10, DPYSL3, CLEC3B, CCN2, TWSG1, DEFB106A, REG3G, TMEM184A, LGR6, EFEMP2, SLIT1, PRSS57, CXCL11, TLR2, BGN, SERPINA5, ZG16, SERPINE2, SLIT3, FURIN

Exact source: GO:0005539
